# regulation of cardiac muscle contraction

Organism: Homo sapiens
Source: miEAA, miRPathDB GO Biological process mature

microRNAs (5):
- hsa-miR-206
- hsa-miR-1-3p
- hsa-miR-199a-5p
- hsa-miR-196b-5p
- hsa-miR-133a-3p
